Organism: Caenorhabditis elegans
Source: WormEnrichr
Each entry lists genes annotated to a Gene Ontology cellular component.

ama-1, emb-5, tag-343, pafo-1, C27F2.10, sig-7 (transcriptionally active chromatin (GO:0035327))
apg-1, dab-1, unc-101, soap-1, unc-17, aps-1 (AP-1 adaptor complex (GO:0030121))
snb-1, rab-11.1, sep-1, syx-4, rab-6.1, ugtp-1, cav-1 (cortical granule (GO:0060473))
cyk-4, spd-1, cdc-14, csc-1, zen-4 (mitotic spindle midzone (GO:1990023))
gtf-2H1, cdk-7, xpb-1, gtf-2H2C, gtf-2H3, gtf-2H4, mnat-1 (holo TFIIH complex (GO:0005675))
ehbp-1, sorf-2, cnt-1, sorf-1, rab-5 (early endosome membrane (GO:0031901))
tra-2, glp-1, col-99, psr-1, daf-2, hmr-1 (spanning component of plasma membrane (GO:0044214))
F25G6.9, srpa-68, F25G6.8, ZK512.4, der-2, F37F2.2, cup-2, srpa-72 (signal recognition particle (GO:0048500))
haf-6, cni-1, obr-1, cup-2, wee-1.3, glr-1 (perinuclear endoplasmic reticulum (GO:0097038))
itr-1, sup-17, tsp-12, unc-68, uda-1, cup-4 (cytoplasmic vesicle membrane (GO:0030659))
hipr-1, Y18D10A.22, fcho-1, dab-1, unc-17, tag-138 (AP-2 adaptor complex (GO:0030122))
sax-7, shw-3, dat-1, seb-3, mps-1 (axolemma (GO:0030673))
F25H9.7, prel-1, cox-17, dif-1, prel-3, cyc-2.2, cyc-2.1 (mitochondrial envelope (GO:0005740))
ebp-3, dli-1, dnc-1, ebp-2, ebp-1, zyg-9 (microtubule plus-end (GO:0035371))
spd-2, car-1, dnc-2, bbs-4, sys-1 (pericentriolar material (GO:0000242))
dnj-27, hsp-4, hsp-3, dnj-7, csq-1, stc-1 (endoplasmic reticulum lumen (GO:0005788))
dpy-27, dpy-28, sdc-3, dpy-21, him-8, mes-4 (X chromosome (GO:0000805))
T08G11.3, rpi-1, H03A11.2, tba-5, tbb-4, dyf-1 (axonemal microtubule (GO:0005879))
dcp-66, hda-1, egl-27, lin-40, let-418 (NuRD complex (GO:0016581))
piki-1, lst-4, epn-1, snx-1, snx-6 (early phagosome (GO:0032009))
rrf-3, rrf-2, rrf-1, gld-3, znfx-1, gld-2, ego-1 (RNA-directed RNA polymerase complex (GO:0031379))
uso-1, Y47G6A.18, sec-23, gly-2, nsf-1, rab-6.1, rab-6.2, golg-5 (Golgi stack (GO:0005795))
rund-1, unc-108, syx-6, rab-6.2, vps-52, hid-1, tbc-8, lin-10 (Golgi trans cisterna (GO:0000138))
ifa-1, vab-19, hil-1, mup-4, mua-3, pak-1, vab-10, ifa-4 (intermediate filament cytoskeleton (GO:0045111))
syp-3, htp-3, htp-2, htp-1, him-3, him-6 (lateral element (GO:0000800))
hmp-1, hmp-2, bar-1, afd-1, jac-1, hmr-1, magi-1, srgp-1 (catenin complex (GO:0016342))
hpl-2, hpl-1, set-25, aldo-2, aldo-1 (nuclear heterochromatin (GO:0005720))
klp-4, rpi-1, ebp-3, lis-1, ebp-2, ebp-1, apr-1 (cytoplasmic microtubule (GO:0005881))
anmt-1, myo-3, unc-54, R31.2, mlc-3, unc-96, myo-1, C04F12.8 (striated muscle myosin thick filament (GO:0005863))
dro-1, lin-1, let-418, lin-53, lin-9, lin-54 (RNA polymerase II transcription repressor complex (GO:0090571))
lgg-2, atg-16.2, atg-16.1, T01H3.2, syx-17, lgg-1 (autophagosome membrane (GO:0000421))
mrg-1, spe-44, prde-1, mes-4, lin-54 (autosome (GO:0030849))
dkf-2, daf-4, wrm-1, lit-1, phkb-1, phka-1 (serine/threonine protein kinase complex (GO:1902554))
apc-17, apc-2, gfi-3, apc-11, such-1, apc-1, apc-10, emb-30 (anaphase-promoting complex (GO:0005680))
mcm-3, mcm-2, mei-2, mdf-2, him-6 (pronucleus (GO:0045120))
san-1, ndc-80, bub-1, knl-2, mdf-2, him-10 (condensed nuclear chromosome kinetochore (GO:0000778))
sdhb-1, sdha-2, sdha-1, mev-1, sdhd-1 (mitochondrial respiratory chain complex II, succinate dehydrogenase complex (ubiquinone) (GO:0005749))
rde-1, ppw-1, vig-1, dcr-1, tsn-1 (RISC complex (GO:0016442))
sec-31, sar-1, sec-23, gbf-1, sec-16A.1, tfg-1, sec-16A.2 (endoplasmic reticulum exit site (GO:0070971))
C01A2.4, did-2, alx-1, vha-5, vps-2, vps-24 (multivesicular body (GO:0005771))

Collection: GO Cellular Component 2018
